Organism: Homo sapiens
Source: ChEA3 tissue library, prostate
Content: genes co-expressed with the factor in samples of this tissue

Co-expressed genes (300):
TEKT2, FAM167B, AKR7A3, FAAHP1, CPLANE2, TNNI3K, CALML6, MMEL1, TFAP2E, ANO7L1, KIF17, CFAP276, TEX38, C1QTNF12, FTH1P1, SLC45A1, ZMYND12, RP4-635E18.9, RP11-490K7.4, BEST4, HES5, PLPPR4, EXTL1, SYT6, ZNF691,
DISP3, PPM1J, CCDC17, CFAP57, RP5-1052I5.2, SMIM1, ATXN7L2, SPAG17, ADORA3, UBL4B, DMBX1, RP11-58A11.2, CORT, GPR61, TLCD4-RWDD3, GFI1, PARS2, CIROZ, ST6GALNAC3, TAFA3, GIPC2, BMP8A, DIRAS3, IL23R, AKR7L,
GPR3, RHCE, GPX7, CCDC163, EVA1B, RP4-740C4.5, COL24A1, PLA2G5, SLC30A2, SVBP, RPS15AP10, RSPO1, PERM1, HCRTR1, CLCNKA, RAB42, SPATA1, FAM110D, AMIGO1, CCDC24, OSCP1, RP11-767N6.2, CD164L2, TSSK3, ARMH1,
GPATCH3, DIO1, DYNLT4, NPPA, ELOCP19, ZFP69, TMIGD3, TP73, ANKRD13C-DT, FAM229A, FCN3, KCNA2, KANK4, GABRD, ZNF683, ZFP69B, BEND5, CHD5, CYP4Z1, OXCT2, WNT4, TBX15, SCNN1D, KCNA3, TAL1,
AC008759.1, PRDM16, RBP7, TMEM240, ST3GAL3, ZSCAN20, DCDC2B, SLC66A1, EPHX4, LURAP1, RP11-486B10.4, FAM43B, TMEM61, EFCAB7, CD101, ZSWIM5, IGSF21, KTI12, BMP8B, TNFRSF8, PPIEL, C1orf159, MDS2, TEX46, ANKRD65,
RP5-1056L3.3, RP5-864K19.6, UBE2FP3, TAS1R3, RHBG, BCL2L15, SLC25A34, ZBTB17, GJA4, IAPP, CZIB, CENPS-CORT, PLEKHN1, TRIM45, C1orf50, EXO5, CASS4, AUNIP, KDF1, MCOLN2, FNDC5, ATG4C, MMP23B, TNFRSF4, CTRC,
CASP9, DDX11L9, ERICH3, SYPL2, GRIK3, UBXN10, ZBTB48, IQCC, MUTYH, FPGT-TNNI3K, MIIP, CFL1P6, ZNF684, RP11-244H3.4, CSMD2, SLC2A7, CFAP144, ALX3, PLA2G2D, CYB561D1, SLC35E2A, NCMAP, HPDL, GJA9, MTMR9LP,
ADGRB2, MASP2, ABCA4, MED18, RP11-570L14.1, EPHA8, TOE1, TMEM39B, TRIM62, IL12RB2, HMGCL, AK5, CNKSR1, MST1P2, KCNQ4, RP11-345P4.6, MYCL, TNFRSF18, RWDD3, DRAM2, ZYG11A, PLA2G2F, AP4B1, AGMAT, PIGV,
RNF220, SLC5A9, IL22RA1, OVGP1, SLC1A7, C1orf216, RP11-465B22.3, KYAT3, CIMAP3, TRIT1, HPCA, ZNF215, ZNF593, IFNLR1, GLIS1, PITHD1, WRAP73, SLC6A17, LDLRAD2, PPIH, HES4, PDIK1L, PANK4, AC090154.1, PAFAH2,
PHF13, C1orf210, HTR1D, CCDC28B, MORN1, S1PR1, BDKRB1, MATN1, RER1, MECR, RHBDL2, HSPE1P8, XKR8, FPGT, PTPN22, C1QA, MKNK1, CC2D1B, HENMT1, INSL5, NECAP2, NPHP4, PODNL1, PPCS, SHISAL2A,
SPOCD1, RPL11, ADPRS, CH17-60O17.11, IGHVII-44-2D, OLFML3, C1QC, PEX14, C1orf174, FRRS1, HAO2, LCK, AZIN2, ZMYM6, CHCHD2P6, DNAJC6, SLC24A2, DNAI4, THAP3, LSM10, SYDE2, TRAPPC3, YIPF1, LDLRAP1, C1orf122,
CD58, TMEM53, SNIP1, E2F2, TRMT13, TTLL10, IFT25, C1orf52, ATP6V0B, NFYC, SLC22A15, FAM169BP, EPHA10, DFFB, NKAIN1, FBXO44, ST7L, TMEM234, CTNNBIP1, CLCNKB, SLFNL1, VTCN1, CYP2J2, WDR47, TMEM35B

Transcription factor: FOXO6 (forkhead box O6)
